ARNTL (basic helix-loop-helix ARNT like 1)
Homo sapiens, ChEA3 tissue library, brain

Content: genes co-expressed with the factor in samples of this tissue

Co-expressed genes (300):
DLGAP1, SCN1A, TRIM9, KCNB1, GRIA3, PTPRT, SIPA1L1, ATXN1, KCNMA1, UNC80, GRIA2, ADGRB3, KCNH1, SLC4A10, UNC13A, KCNA2, KCNQ5, DOCK3, MRTFB, PDE4DIP, STXBP5L, CSMD1, SORL1, SORBS1, NRXN1,
ZNF365, HCN1, SMARCA2, ARAP2, NEGR1, ARHGAP26, ST8SIA5, ITPR1, PDZD2, PRKCB, ERICH3, GPRASP1, ATP2B2, GRIN2A, REPS2, ACTN2, BRINP2, SCN8A, FRMPD4, HLF, CACNB4, C11orf87, JAKMIP1, SCN2A, AK5,
NR3C2, GLS, PLCB1, GABRA1, KCNS2, KCNC2, ARHGAP21, MEF2C, GPR158, GABRB2, CADM2, ADCY2, NR3C1, CRACDL, SYNE1, IPCEF1, ARHGAP20, ADAM22, GRM5, LRFN5, MYO5A, ANK2, SV2B, HIVEP2, TESPA1,
KALRN, PI4KA, PSD3, CHN1, TSPYL2, KCNV1, TMOD2, MAP3K5, RORB, FRRS1L, ARHGEF9, NALCN, PRNP, PDE8B, STXBP5, MYRIP, PJA2, DLG2, RGS7, LONRF2, GABBR2, SPARCL1, NTRK3, VPS13D, VSNL1,
GDA, TSPOAP1, CIT, RYR2, SPTBN4, CNKSR2, ASTN1, ZDHHC23, SLC6A1, PEX5L, DCAF6, PPP2R2C, ANKS1B, NETO1, PREPL, TACC1, GABRG2, PRKCE, BTBD1, RASGRF1, ATP2B3, DLGAP2, KCNIP2, DCLK1, SYN2,
VIPR1, OXR1, RTN4, RXFP1, BEND6, SEPTIN7, ARHGEF12, FMN1, INPP4A, CHL1, SLC4A4, SPTBN1, ARFGEF3, CACNA1C, DNM3, NECAB1, JADE2, RASGRF2, UBR3, COBL, NGEF, SERPINI1, SYT11, PIK3R1, ST8SIA3,
FAM135B, RBFOX1, HPCAL4, OPCML, EPS15, RAP1GAP, ACSL6, NTM, CREG2, CLIP4, DOCK9, PDE2A, TRHDE, CYP46A1, PCLO, CDKL5, TMEM132B, OPTN, AJAP1, FBXW7, RGS7BP, GRAMD1B, RIMS1, NR1D2, GPM6A,
TRANK1, C4orf50, CAMK2A, KIAA1549L, ARHGEF3, C2orf72, GPR179, PLPPR4, LNX1, ARHGAP32, OTOGL, LSAMP, RGS4, CPNE5, DGKG, SYT1, AKAP11, CACNB2, RGS6, PPP3R1, FUT9, CACNA1I, SHC3, GRIA4, PCDHGC5,
CALM1, MBNL2, PPP1R16B, ATP2B1, SCD5, SERINC1, SPTAN1, CHRM3, GAS7, KCNT1, DTNA, PRKCA, VPS13C, SLC24A2, PNMA2, KCTD16, PITPNM3, PPIP5K1, PPFIA2, CBLN2, MAPK1, FMN2, NCKAP1, VXN, KIF5C,
RAPGEF4, PCDH10, CNTN1, LRRK2, HERC1, ATP6V1C1, GRIN1, SGIP1, UNC13C, C1orf115, GABRA2, RAPGEF5, RASGEF1A, LYST, CACNA1B, NIPAL2, ANKRD24, SNAP25, TNR, MAP2, SPIRE1, MAP1A, GPR61, LRP1B, NSF,
NAPB, KIAA0513, NAP1L2, DGKI, CLVS2, VSTM2A, CSGALNACT1, MAGI2, CDK14, GABARAPL1, DPY19L2P1, HTR2A, ACSL3, ATP1A2, PPARGC1A, STX1A, EPB41L3, SLC60A1, SAMD12, DNAJC6, OSBPL1A, JAKMIP3, NRCAM, CNNM1, EFR3A,
GPM6B, ZNF25, RAP1GAP2, DLGAP3, LMTK2, PITPNM2, TRIM37, CACNG8, PHF24, SYP, DST, KCNK1, SIRPA, LDLRAD4, BSN, CLASP2, GABRA5, MICAL2, LMBRD2, MPRIP, PRKACB, PCDH1, ARNT2, CHD5, PTK2B
